# Glutathione peroxidase active site

Organism: Homo sapiens
Source: Harmonizome dataset InterPro Predicted Protein Domain Annotations
Set type: protein domain
Association: protein-protein domain associations by sequence similarity to domain signatures
Measurement: association by computational motif search

Genes (7):
- GPX1 (glutathione peroxidase 1)
- GPX2 (glutathione peroxidase 2)
- GPX3 (glutathione peroxidase 3)
- GPX4 (glutathione peroxidase 4)
- GPX5 (glutathione peroxidase 5)
- GPX6 (glutathione peroxidase 6)
- GPX7 (glutathione peroxidase 7)

Link: https://www.ebi.ac.uk/interpro/entry/IPR029759
